Cell type: Proerythroblast, Germ
Species: Homo sapiens
Database: CellMarker 2.0
Cell Ontology: CL:0000547
Tissue: Germ
Condition: normal

Marker genes (4):
- ENG (endoglin): company (PMID )
- Glycophorin: company (PMID )
- TFRC (transferrin receptor): reported as CD71; company (PMID )
- SPI1 (Spi-1 proto-oncogene): reported as PU.1; company (PMID )
